Organism: Rattus norvegicus
Source: Alliance of Genome Resources disease annotations
Evidence codes: IDA direct assay; IEA electronic annotation; IEP expression pattern

Associated genes (7):
- Gstm1 (glutathione S-transferase mu 1): implicated via orthology, IEA based on GSTM1 (Hsa)
- Mmp9 (matrix metallopeptidase 9): marker, IEP PMID:23303633
- Hfe (homeostatic iron regulator): implicated via orthology, IEA based on HFE (Hsa)
- Adamts13 (ADAM metallopeptidase with thrombospondin type 1 motif, 13): marker via orthology, IEA based on ADAMTS13 (Hsa)
- Mthfr (methylenetetrahydrofolate reductase): implicated via orthology, IEA based on MTHFR (Hsa)
- Gstm2 (glutathione S-transferase mu 2): implicated via orthology, IEA based on GSTM1 (Hsa)
- Hmox1 (heme oxygenase 1): implicated, IDA PMID:19387321

Further genes annotated to more specific terms (1):
Sp110

Disease: hepatic veno-occlusive disease
A hepatic vascular disease that is characterized by obstruction of some of the small veins of the liver.
Identifier: DOID:0080177
Synonyms: hepatic veno-occlusive diseases; sinusoidal obstruction syndrome
Parent terms: is a hepatic vascular disease; is a Veno-Occlusive Disease
Child terms with annotated genes: hepatic venoocclusive disease with immunodeficiency (1)
